# MG(14:0/0:0/0:0)

Organism: Homo sapiens
Source: Harmonizome dataset HMDB Metabolites of Enzymes
Set type: metabolite
Association: protein-metabolite associations by manual literature curation
Measurement: association by literature curation

Genes (8):
- ACP6 (acid phosphatase 6, lysophosphatidic)
- AGK (acylglycerol kinase)
- ENPP6 (ectonucleotide pyrophosphatase/phosphodiesterase 6)
- LIPE (lipase E, hormone sensitive type)
- MGLL (monoglyceride lipase)
- MOGAT1 (monoacylglycerol O-acyltransferase 1)
- MOGAT2 (monoacylglycerol O-acyltransferase 2)
- MOGAT3 (monoacylglycerol O-acyltransferase 3)

Link: http://www.hmdb.ca/metabolites/HMDB11561
